microRNA set: CCGGGGC
Species: Mus musculus
Database: miEAA, miRBase Seed family mature

microRNAs (1):
- mmu-miR-673-3p
